Organism: Drosophila melanogaster
Source: FlyBase gene groups

S1a serine proteases - chymotrypsin-like (SP-C) (61):
CG10041, CG10469, CG10472, CG10477, CG11664, CG11911, CG11912, CG12256, CG12951, CG14227, CG14892, CG16749, CG17234, CG17404, CG17475, CG18179, CG18636, CG30098, CG30283, CG30287, CG31220, CG31265, CG31269, CG32523, CG32808,
CG33226, CG33459, CG34458, CG3916, CG4053, CG43335, CG43336, CG4815, CG5246, CG5255, CG5909, CG6462, CG6592, CG7142, CG7542, CG8329, CG9649, gd, Jon25Biii, Jon44E, Jon65Ai, Jon65Aii, Jon65Aiv, Jon66Cii, Jon74E,
Jon99Cii, Jon99Ciii, Jon99Fi, Jon99Fii, modSP, Phae1, Phae2, Send1, Send2, Sp212, yip7

S1a serine proteases - trypsin-like (SP-T) (114):
alphaTry, betaTry, CG10232, CG10405, CG10587, CG10663, CG10764, CG11037, CG11192, CG11313, CG11529, CG11668, CG11670, CG11836, CG11841, CG11842, CG11843, CG12133, CG1299, CG13430, CG13744, CG14642, CG14760, CG14780, CG16710,
CG16998, CG17239, CG17571, CG1773, CG18735, CG18754, CG30002, CG30025, CG30031, CG30082, CG30083, CG30087, CG30088, CG30091, CG30187, CG30286, CG30288, CG30289, CG30371, CG30375, CG30414, CG31219, CG31681, CG31954, CG32260,
CG32269, CG32270, CG32271, CG32277, CG32374, CG32376, CG32755, CG33159, CG33160, CG3355, CG34290, CG34409, CG3650, CG3700, CG3795, CG43110, CG43742, CG4613, CG4914, CG4927, CG6041, CG6048, CG6865, CG7432, CG7829,
CG8170, CG8172, CG8299, CG8870, CG9294, CG9372, CG9733, CG9737, Corin, deltaTry, ea, epsilonTry, Erasp, etaTry, flz, gammaTry, grass, Hayan, iotaTry, l(2)k05911, lambdaTry, MP1, ndl, Np, psh,
Sb, Sems, Ser12, Ser7, Ser8, snk, Sp7, SPE, spirit, teq, thetaTry, tpr, Try29F, zetaTry

S1a serine proteases - elastase-like (SP-E) (15):
CG1304, CG17477, CG18180, CG33458, CG33461, CG33462, CG8952, CG9631, CG9676, Jon25Bi, Jon25Bii, Jon65Aiii, Jon66Ci, Jon99Ci, Ser6

Gene group: S1a serine proteases (S1AP)
Identifier: FBgg0001076
Parent terms: subgroup of Peptidase family s1a (S1A); subgroup of Serine peptidases (SPEPT)
Child terms with annotated genes: S1a serine proteases - chymotrypsin-like (SP-C) (61); S1a serine proteases - trypsin-like (SP-T) (114); S1a serine proteases - elastase-like (SP-E) (15)
